Disease: nerve compression syndrome
Species: Rattus norvegicus
Database: Alliance of Genome Resources disease annotations
Description: Mechanical compression of nerves or nerve roots from internal or external causes. These may result in a conduction block to nerve impulses (due to MYELIN SHEATH dysfunction) or axonal loss. The nerve and nerve sheath injuries may be caused by ISCHEMIA; INFLAMMATION; or a direct mechanical effect.
Identifier: DOID:573
Synonyms: entrapment neuropathies; entrapment neuropathy; external nerve compression syndromes; internal nerve compression syndromes; nerve compression syndromes; nerve entrapment
Parent terms: is a syndrome; is a peripheral nervous system disease
Child terms with annotated genes: carpal tunnel syndrome (2)
Evidence codes: IEP expression pattern

Associated genes (2):
- Uck1 (uridine-cytidine kinase 1): marker, IEP PMID:10581173
- Mag (myelin-associated glycoprotein): marker, IEP PMID:16764860

Further genes annotated to more specific terms (2):
Ttr, Comp
